Organism: Homo sapiens
Source: Enrichr library Reactome 2022
Set type: genes taking part in a curated pathway
Resource: https://reactome.org/download-data

Genes (20):
- DNA2 (DNA replication helicase/nuclease 2)
- FEN1 (flap structure-specific endonuclease 1)
- LRIG1 (leucine rich repeats and immunoglobulin like domains 1)
- PCNA (proliferating cell nuclear antigen)
- POLA1 (DNA polymerase alpha 1, catalytic subunit)
- POLA2 (DNA polymerase alpha 2, accessory subunit)
- POLD1 (DNA polymerase delta 1, catalytic subunit)
- POLD2 (DNA polymerase delta 2, accessory subunit)
- POLD3 (DNA polymerase delta 3, accessory subunit)
- POLD4 (DNA polymerase delta 4, accessory subunit)
- POLR1A (RNA polymerase I subunit A)
- POLR1B (RNA polymerase I subunit B)
- PRIM1 (DNA primase subunit 1)
- PRIM2 (DNA primase subunit 2)
- RFC2 (replication factor C subunit 2)
- RFC3 (replication factor C subunit 3)
- RFC4 (replication factor C subunit 4)
- RFC5 (replication factor C subunit 5)
- RPA3 (replication protein A3)
- SLC19A1 (solute carrier family 19 member 1)

Gene set: Lagging Strand Synthesis R-HSA-69186
